nephrocyte
Drosophila melanogaster, FlyBase phenotype annotations (phenotypic class, or the anatomical structure affected)

Cell that regulates hemolymph composition by filtration and filtrate endocytosis. Extensive infoldings of the plasma membrane generate a network of labyrinthine channels, known as lacunae, flanked by nephrocyte foot processes. The entrances to these channels take the form of narrow slits approximately 30 nm in width, spanned by single or double filaments that form a specialized filter known as the nephrocyte diaphragm. Each nephrocyte is enveloped in a negatively charged basement membrane so that hemolymph is filtered across basement membrane and the nephrocyte diaphragm and is endocytosed from the lacunae. Nephrocytes are derived from the embryonic mesoderm and many persist through metamorphosis into adult life.

Identifier: FBbt:00047125
Parent terms: is a somatic cell; part of excretory system
Child terms with annotated genes: pericardial cell (66); garland cell (20)

Genes whose perturbation gives this phenotype (8):
- Amnionless (amnionless): Amnionless<NSI-1> (larval stage) PMID:34738617; Amnionless<3> (larval stage) PMID:34738617
- Amph (Amphiphysin): Amph<26> PMID:38878170
- Cubn (Cubilin): Cubn<B2> (larval stage) PMID:34738617
- Cubn2 (Cubilin 2): Cubn2<E3-1> (larval stage) PMID:34738617
- dor (deep orange): dor<8> (larval stage) PMID:34738617
- Past1 (Putative Achaete Scute Target 1): Past1<110-1> PMID:38878170
- scramb1 (scramblase 1): scramb1<MI01181-GFSTF.0> PMID:38878170
- Tbc1d8-9 (TBC1 domain family member 8/9): Tbc1d8-9<Δ1> PMID:36137753

Further genes annotated to more specific terms (80):
aop, aos, betaggt-I, Bulli, byn, Chc, Col4a1, csw, CycA, da, Delta, dpp, Dr, eve, fand, Frd, fzr, Galphao, Ggamma1, Hand, Hmgcr, Hrs, Hsc70-4, htl, insc,
kirre, Klf15, kuz, l(1)air16, LanA, LanB1, LanB2, lbe, lmd, loh, lt, mam, mid, mys, N, Not3, numb, per, Pi3K59F, pnr, pnt, pon, Ppt1, prc, pyd,
qm, Rab2, Rac2, raw, Rca1, retn, robo2, S, Sar1, scb, shi, sli, sna, sns, spdo, spi, Src64B, stg, stmA, stumps, tin, Ubx, ush, Vps11, Vps16A,
Vps8, wb, wg, wts, zfh1
